# procollagen glucosyltransferase activity (GO:0033823)

Organism: Homo sapiens
Source: miEAA, GO Annotations indirect mature

microRNAs (19):
- hsa-let-7a-5p
- hsa-miR-124-3p
- hsa-miR-1260b
- hsa-miR-136-5p
- hsa-miR-149-5p
- hsa-miR-183-5p
- hsa-miR-192-5p
- hsa-miR-21-5p
- hsa-miR-215-5p
- hsa-miR-221-3p
- hsa-miR-23b-3p
- hsa-miR-26a-5p
- hsa-miR-26b-5p
- hsa-miR-320b
- hsa-miR-425-5p
- hsa-miR-484
- hsa-miR-615-3p
- hsa-miR-663a
- hsa-miR-98-5p
